Gene set: Idiopathic acute eosinophilic pneumonia
Species: Homo sapiens
Database: Enrichr library Rare Diseases AutoRIF ARCHS4 Predictions
Set type: genes associated with a disease
Resource: https://amp.pharm.mssm.edu/geneshot/

Genes (200):
STXBP2, CCR5, ARRB2, BCL3, GBP2, WAS, SLAMF1, IRF1, CTSH, APOBR, IL1RN, TNFRSF1B, IL10RA, TOM1, MYO9B, SQOR, IFNGR2, GPSM3, PFKFB3, CD4, SPI1, AP5B1, ARHGAP4, ELF4, AOAH,
NFKB1, RNF19B, NOD2, APOL3, SLC2A6, NCF1C, CMPK2, SPHK1, LILRB2, HCK, VAV1, CYTH1, SLAMF7, NCF1, SLC43A2, OAS1, LILRB4, MAPKAPK2, PARP10, DHX58, ACOD1, CYBA, SRC, TNFAIP8, TMEM127,
LILRB3, LITAF, ZC3H12A, LCP2, SMAP2, CSF2RB, PIK3R5, EFHD2, IL15RA, IRF9, CTSZ, IRF7, MYO1G, NADK, NCF2, CHMP4B, ICAM1, OGFR, LILRB5, NFKBIE, CD40, TCIRG1, HLA-A, OAS2, LAPTM5,
LYN, EHD1, GPR84, OSCAR, SH3BP1, SLC15A3, AMPD3, FURIN, CD274, ELL, TLR2, PPP1R18, MAP2K3, MMP19, CD53, LRP10, GRAMD1A, NINJ1, ADORA2A, ANPEP, CEBPB, LILRB1, PLEKHO2, TNFRSF14, TICAM1,
CD68, SECTM1, SOD2, LAP3, LGALS9, RPS6KA1, PTPN6, MSC, SIRPA, THEMIS2, IL27, MAN2B1, HCLS1, PML, MX2, HLA-DRB1, ARHGAP27, TYMP, TNIP1, OASL, C1QA, GRINA, PIM3, CYTH4, ITGAX,
CCRL2, SOCS3, FCGRT, TYROBP, NUCB1, HLA-B, PTPN1, C5AR1, PRKCD, PTAFR, TRIM25, IRF5, RHOG, TLR8, PILRA, CREG1, SBNO2, CCL3, GNAI2, FMNL1, LSP1, NIPAL4, ADGRE2, HLA-E, SUSD6,
IFIH1, GRK2, SHFL, MGAT1, VASP, KCNQ1, TAP1, CCR1, HELZ2, PLAUR, SIGLEC1, ISG20, GRN, C1QC, AQP9, PARP12, RELB, ARAP1, GPR132, ANXA11, STAT6, UNC93B1, RASSF5, CCL3L3, MVP,
NCF4, TNFAIP2, EPSTI1, EMILIN2, NCF1B, ADA2, IFI35, NEURL3, SIGLEC9, FLVCR2, PLEKHO1, ACSL1, FFAR3, MOB3C, STAT5A, TRAF1, CASP5, FTL, GMIP, NFKB2, PIK3AP1, IFIT3, STK40, STX11, SOCS1
